Organism: Rattus norvegicus
Source: Gene Ontology annotations
Aspect: molecular function
Evidence codes: IEA electronic annotation; ISO sequence orthology; ISS sequence or structural similarity

Genes annotated directly (2):
- Far1 (fatty acyl CoA reductase 1): enables, IEA; ISS; ISO
- Far2 (fatty acyl CoA reductase 2): enables, IEA

GO term: alcohol-forming long-chain fatty acyl-CoA reductase (NADP+) activity
Catalysis of the reaction: a long-chain fatty acyl-CoA + 2 H+ + 2 NADPH = a long-chain primary fatty alcohol + CoA + 2 NADP+. A long-chain fatty acid has an aliphatic tail containing 13 to 22 carbons.
Identifier: GO:0102965
Parent terms: is a oxidoreductase activity, acting on the aldehyde or oxo group of donors, NAD or NADP as acceptor
